# Superpathway of Histidine, Purine, and Pyrimidine WP416

Organism: Saccharomyces cerevisiae
Source: YeastEnrichr library WikiPathways 2018
Set type: genes taking part in a curated pathway

Genes (38):
URA3 PRS5 YNK1 URA8 HIS5 URA2 RNR1 PRS2 PRS1 RNR4 IMD4 ADE4 GUA1 ADE16 PRS3 RNR2 ADE8 URA6 HIS3 HIS4 ADE1 PRS4 ADE13 URA1 HIS2
ADE17 IMD3 HIS1 URA7 ADE5 URA4 URA5 RNR3 URA10 IMD2 ADE6 HIS6 ADE2
